GO term: sphingoid catabolic process
Species: Saccharomyces cerevisiae S288C
Database: Gene Ontology annotations
Description: The chemical reactions and pathways resulting in the breakdown of sphingoids, any of a class of compounds comprising sphinganine and its homologues and stereoisomers, and derivatives of these compounds.
Identifier: GO:0046521
Synonyms: sphingoid breakdown; sphingoid catabolism; sphingoid degradation
Parent terms: is a sphingolipid catabolic process; is a sphingoid metabolic process
Aspect: biological process
Evidence codes: IBA biological aspect of ancestor; IMP mutant phenotype

Genes annotated directly (1):
- MPO1 (2-hydroxy-palmitic acid dioxygenase MPO1): involved in, IMP PMID:25345524; IBA
